Disease: allergic contact dermatitis
Species: Homo sapiens
Database: Alliance of Genome Resources disease annotations
Description: A contact dermatitis that is an allergic skin reaction to foreign chemical or substances leading to red, itchy, weepy reaction where the skin has come into contact with a substance that the immune system recognizes as foreign.
Identifier: DOID:3042
Synonyms: Allergic Contact Dermatitides; allergic eczema; Allergic Eczematous Dermatitides; Allergic Eczematous Dermatitis; atopic eczema
Parent terms: is a contact dermatitis; is a Delayed Hypersensitivity
Child terms with annotated genes: atopic dermatitis (75)
Evidence codes: IAGP association of genotype and phenotype; IDA direct assay; IEA electronic annotation; IEP expression pattern; IMP mutant phenotype

Associated genes (15):
- MMP9 (matrix metallopeptidase 9): marker via orthology, IEA based on Mmp9 (Rno)
- NAT2 (N-acetyltransferase 2): implicated, IAGP PMID:16533241
- FLT1 (fms related receptor tyrosine kinase 1): marker, IEP PMID:7876550
- VEGFA (vascular endothelial growth factor A): marker, IEP PMID:7876550 | marker via orthology, IEA based on Vegfa (Rno)
- KDR (kinase insert domain receptor): marker, IEP PMID:7876550
- NAT1 (N-acetyltransferase 1): implicated, IAGP PMID:19663877
- TLR4 (toll like receptor 4): implicated, IDA PMID:20711192
- MIR21 (microRNA 21): marker via orthology, IEA based on Mir21 (Rno)
- CCR5 (C-C motif chemokine receptor 5): marker via orthology, IEA based on Ccr5 (Rno)
- MMP3 (matrix metallopeptidase 3): marker via orthology, IEA based on Mmp3 (Rno)
- TAP2 (transporter 2, ATP binding cassette subfamily B member): implicated, IAGP PMID:9303338
- IL18BP (interleukin 18 binding protein): implicated, IDA PMID:12874202
- CCR1 (C-C motif chemokine receptor 1): implicated, IMP PMID:18844696
- MIR155 (microRNA 155): marker via orthology, IEA based on Mir155 (Rno)
- NPSR1 (neuropeptide S receptor 1): implicated, IAGP PMID:24439655

Further genes annotated to more specific terms (72):
- IL2 (interleukin 2)
- IL32 (interleukin 32)
- GSTM1 (glutathione S-transferase mu 1)
- PCDH1 (protocadherin 1)
- GSTT1 (glutathione S-transferase theta 1)
- FCGR2A (Fc gamma receptor IIa)
- NOD1 (nucleotide binding oligomerization domain containing 1)
- TLR2 (toll like receptor 2)
- SHOC2 (SHOC2 leucine rich repeat scaffold protein)
- CTSE (cathepsin E)
- CTLA4 (cytotoxic T-lymphocyte associated protein 4)
- APOE (apolipoprotein E)
- CCR3 (C-C motif chemokine receptor 3)
- RELB (RELB proto-oncogene, NF-kB subunit)
- CCR2 (C-C motif chemokine receptor 2)
- TRAF3IP2 (TRAF3 interacting protein 2)
- IL13RA2 (interleukin 13 receptor subunit alpha 2)
- TNFAIP6 (TNF alpha induced protein 6)
- CX3CL1 (C-X3-C motif chemokine ligand 1)
- SPINK5 (serine peptidase inhibitor Kazal type 5)
- IFNG (interferon gamma)
- F2 (coagulation factor II, thrombin)
- TLR8 (toll like receptor 8)
- RNASE3 (ribonuclease A family member 3)
- IL25 (interleukin 25)
- IL13 (interleukin 13)
- WASL (WASP like actin nucleation promoting factor)
- CCL20 (C-C motif chemokine ligand 20)
- CASP8 (caspase 8)
- TMEM79 (transmembrane protein 79)
- NFKBIA (NFKB inhibitor alpha)
- HAVCR1 (hepatitis A virus cellular receptor 1)
- TGFB1 (transforming growth factor beta 1)
- ADAM17 (ADAM metallopeptidase domain 17)
- NGF (nerve growth factor)
- TNF (tumor necrosis factor)
- PHF11 (PHD finger protein 11)
- TIMD4 (T cell immunoglobulin and mucin domain containing 4)
- TLR7 (toll like receptor 7)
- IL5 (interleukin 5)
- FLG (filaggrin)
- IL21R (interleukin 21 receptor)
- IL4 (interleukin 4)
- CLDN23 (claudin 23)
- IL17A (interleukin 17A)
- MBL2 (mannose binding lectin 2)
- CD40 (CD40 molecule)
- VDR (vitamin D receptor)
- CCL27 (C-C motif chemokine ligand 27)
- NFKBIZ (NFKB inhibitor zeta)
- GSTP1 (glutathione S-transferase pi 1)
- TSLP (thymic stromal lymphopoietin)
- CX3CR1 (C-X3-C motif chemokine receptor 1)
- HNMT (histamine N-methyltransferase)
- C3 (complement C3)
- NTRK1 (neurotrophic receptor tyrosine kinase 1)
- SELP (selectin P)
- IL17F (interleukin 17F)
- CDSN (corneodesmosin)
- NGFR (nerve growth factor receptor)
- SHARPIN (SHANK associated RH domain interactor)
- BDNF (brain derived neurotrophic factor)
- CMA1 (chymase 1)
- IL18 (interleukin 18)
- CCL26 (C-C motif chemokine ligand 26)
- DOCK8 (dedicator of cytokinesis 8)
- IL13RA1 (interleukin 13 receptor subunit alpha 1)
- TRPV3 (transient receptor potential cation channel subfamily V member 3)
- CLDN1 (claudin 1)
- COL6A5 (collagen type VI alpha 5 chain)
- MS4A2 (membrane spanning 4-domains A2)
- IL4R (interleukin 4 receptor)
